Organism: Homo sapiens
Source: Human Phenotype Ontology gene annotations

Genes with this phenotype in their diseases (171):
- SPP1: Pediatric systemic lupus erythematosus (ORPHA:93552, frequent); Systemic lupus erythematosus (ORPHA:536, frequent)
- OTUD5: multiple congenital anomalies-neurodevelopmental syndrome, X-linked (OMIM:301056, 2/10)
- GBA1: Gaucher disease type 1 (ORPHA:77259, occasional)
- HLA-DRB1: Systemic lupus erythematosus (ORPHA:536, frequent); Sarcoidosis (ORPHA:797, frequent)
- RPS29: Diamond-Blackfan anemia (ORPHA:124, occasional)
- SLX4: Fanconi anemia (ORPHA:84, very frequent)
- RTEL1: dyskeratosis congenita, autosomal recessive 5 (OMIM:615190)
- DKC1: dyskeratosis congenita, X-linked (OMIM:305000)
- NRAS: Langerhans cell histiocytosis (ORPHA:389, occasional)
- TLR7: Systemic lupus erythematosus (ORPHA:536, frequent); systemic lupus erythematosus 17 (OMIM:301080, 1/3)
- FIP1L1: Acute promyelocytic leukemia (ORPHA:520, frequent)
- RPS10: Diamond-Blackfan anemia (ORPHA:124, occasional)
- FANCE (FA complementation group E): Fanconi anemia (ORPHA:84, very frequent)
- CR2: Systemic lupus erythematosus (ORPHA:536, frequent)
- RC3H1 (ring finger and CCCH-type domains 1): hemophagocytic lymphohistiocytosis, familial, 6 (OMIM:618998, 1/1)
- BANK1 (B cell scaffold protein with ankyrin repeats 1): Systemic lupus erythematosus (ORPHA:536, frequent)
- TNFAIP3 (TNF alpha induced protein 3): Systemic lupus erythematosus (ORPHA:536, frequent)
- BRCA1: Fanconi anemia (ORPHA:84, very frequent)
- RPS28: Diamond-Blackfan anemia (ORPHA:124, occasional)
- ZNF699: DEGCAGS syndrome (OMIM:619488, 1/13)
- TSR2: Diamond-Blackfan anemia (ORPHA:124, occasional)
- COPZ1: severe congenital neutropenia 12 (OMIM:621439, 2/3)
- RPL18: Diamond-Blackfan anemia (ORPHA:124, occasional)
- ITGAM: Systemic lupus erythematosus (ORPHA:536, frequent)
- STAT5B: Acute promyelocytic leukemia (ORPHA:520, frequent)
- FANCM: Fanconi anemia (ORPHA:84, very frequent)
- HMGCL (3-hydroxy-3-methylglutaryl-CoA lyase): 3-hydroxy-3-methylglutaric aciduria (ORPHA:20, occasional)
- RPS17: Diamond-Blackfan anemia (ORPHA:124, occasional)
- RPL31: Diamond-Blackfan anemia (ORPHA:124, occasional)
- FCGR3B: Systemic lupus erythematosus (ORPHA:536, frequent)
- ADH5: AMED syndrome, digenic (OMIM:619151, 4/7)
- RARA: Acute promyelocytic leukemia (ORPHA:520, frequent)
- TGFB1: Camurati-Engelmann disease (ORPHA:1328, occasional)
- SLC46A1: hereditary folate malabsorption (OMIM:229050)
- DDX41: DDX41-related hematologic malignancy predisposition syndrome (OMIM:616871)
- RPL5: Diamond-Blackfan anemia (ORPHA:124, occasional)
- TNIP1: Systemic lupus erythematosus (ORPHA:536, frequent)
- NAE1: neurodevelopmental disorder with dysmorphic facies and ischiopubic hypoplasia (OMIM:620210, 3/4)
- PTCRA: immunodeficiency 126, susceptibility to (OMIM:620931, 2/2)
- C4A: Systemic lupus erythematosus (ORPHA:536, frequent)
- FOCAD: liver disease, severe congenital (OMIM:619991, 1/14)
- IVD (isovaleryl-CoA dehydrogenase): isovaleric acidemia (OMIM:243500)
- RPL17 (ribosomal protein L17): Diamond-Blackfan anemia 22 (OMIM:621262, 2/2)
- RPS14: Myelodysplastic syndrome associated with isolated del(5q) chromosome abnormality (ORPHA:86841, occasional)
- ADA2 (adenosine deaminase 2): deficiency of adenosine deaminase 2 (OMIM:615688, 3/6); Diamond-Blackfan anemia (ORPHA:124, occasional)
- RPS20: Diamond-Blackfan anemia (ORPHA:124, occasional)
- DNASE1 (deoxyribonuclease 1): Systemic lupus erythematosus (ORPHA:536, frequent); systemic lupus erythematosus (OMIM:152700)
- RAP1B: thrombocytopenia 11 with multiple congenital anomalies and dysmorphic facies (OMIM:620654, 3/3)
- ERCC4: Fanconi anemia (ORPHA:84, very frequent)
- TERC: dyskeratosis congenita, autosomal dominant 1 (OMIM:127550, 7/12)
- STAT4: Pediatric systemic lupus erythematosus (ORPHA:93552, frequent); Systemic lupus erythematosus (ORPHA:536, frequent)
- RPS7: Diamond-Blackfan anemia (ORPHA:124, occasional)
- IRF1 (interferon regulatory factor 1): immunodeficiency 117 (OMIM:620668, 1/2)
- RFWD3: Fanconi anemia (ORPHA:84, very frequent)
- NHEJ1: Cernunnos-XLF deficiency (OMIM:611291, 3/5)
- RAC2: immunodeficiency 73b with defective neutrophil chemotaxis and lymphopenia (OMIM:618986, 3/4)
- PML: Acute promyelocytic leukemia (ORPHA:520, frequent)
- STING1: STING-associated vasculopathy with onset in infancy (OMIM:615934, 5/6)
- FANCB: Fanconi anemia (ORPHA:84, very frequent)
- MAD2L2: Fanconi anemia (ORPHA:84, very frequent)
- SAT1: Pediatric systemic lupus erythematosus (ORPHA:93552, frequent)
- IKZF2: immunodysregulation with variable immunodeficiency and autoimmunity (OMIM:621233, 1/1)
- CA2: Osteopetrosis with renal tubular acidosis (ORPHA:2785, occasional)
- IGHG1: Systemic lupus erythematosus (ORPHA:536, frequent)
- PALB2: Fanconi anemia (ORPHA:84, very frequent)
- TBXAS1: ghosal hematodiaphyseal dysplasia (OMIM:231095, 2/20)
- DNAJC21: Shwachman-Diamond syndrome (ORPHA:811, occasional)
- FLT3LG: immunodeficiency 125 (OMIM:620926, 2/3)
- TINF2: dyskeratosis congenita, autosomal dominant 1 (OMIM:127550, 7/12); dyskeratosis congenita, autosomal dominant 3 (OMIM:613990, 2/2)
- FANCA: Fanconi anemia (ORPHA:84, very frequent)
- RPL26: Diamond-Blackfan anemia (ORPHA:124, occasional)
- ZBTB16 (zinc finger and BTB domain containing 16): Acute promyelocytic leukemia (ORPHA:520, frequent)
- ETS1: Systemic lupus erythematosus (ORPHA:536, frequent)
- SCARB2: Gaucher disease type 1 (ORPHA:77259, occasional)
- SAMD9: MIRAGE syndrome (OMIM:617053, 1/11)
- GATA1: Diamond-Blackfan anemia (ORPHA:124, occasional); Congenital erythropoietic porphyria (ORPHA:79277, occasional)
- SBDS: Shwachman-Diamond syndrome (ORPHA:811, occasional)
- EPG5: Vici syndrome (OMIM:242840, 3/27)
- IRAK1: Pediatric systemic lupus erythematosus (ORPHA:93552, frequent); Systemic lupus erythematosus (ORPHA:536, frequent)
- SARS2: hyperuricemia-pulmonary hypertension-renal failure-alkalosis syndrome (OMIM:613845)
- ARHGAP31: Adams-Oliver syndrome (ORPHA:974, occasional)
- PGM3: PGM3-CDG (ORPHA:443811, occasional)
- USB1 (U6 snRNA biogenesis phosphodiesterase 1): poikiloderma with neutropenia (OMIM:604173, 3/3)
- CTLA4: Systemic lupus erythematosus (ORPHA:536, frequent)
- UROS: Congenital erythropoietic porphyria (ORPHA:79277, occasional)
- RBPJ: Adams-Oliver syndrome (ORPHA:974, occasional)
- RPS19: Diamond-Blackfan anemia (ORPHA:124, occasional)
- C1GALT1C1: hemolytic uremic syndrome, atypical, 8, with rhizomelic short stature (OMIM:301110, 1/2)
- G6PC3 (glucose-6-phosphatase catalytic subunit 3): autosomal recessive severe congenital neutropenia due to G6PC3 deficiency (OMIM:612541)
- FANCC: Fanconi anemia (ORPHA:84, very frequent)
- FCGR2B (Fc gamma receptor IIb): Systemic lupus erythematosus (ORPHA:536, frequent); systemic lupus erythematosus (OMIM:152700)
- CLPB: 3-methylglutaconic aciduria, type VIIB (OMIM:616271, 2/5)
- BLOC1S6: Hermansky-Pudlak syndrome 9 (OMIM:614171, 1/1)
- UBE2T: Fanconi anemia (ORPHA:84, very frequent)
- FANCG: Fanconi anemia (ORPHA:84, very frequent)
- RPL11: Diamond-Blackfan anemia (ORPHA:124, occasional)
- RPL35: Diamond-Blackfan anemia (ORPHA:124, occasional)
- LIPA: lysosomal acid lipase deficiency (OMIM:278000, 1/1)
- MECP2: Systemic lupus erythematosus (ORPHA:536, frequent)
- RPS15A: Diamond-Blackfan anemia (ORPHA:124, occasional)
- FCGR2A (Fc gamma receptor IIa): systemic lupus erythematosus (OMIM:152700)
- ERCC6L2: pancytopenia-developmental delay syndrome (OMIM:615715, 3/3)
- TBL1XR1: Acute promyelocytic leukemia (ORPHA:520, frequent)
- BRIP1 (BRCA1 interacting DNA helicase 1): Fanconi anemia (ORPHA:84, very frequent)
- NUMA1: Acute promyelocytic leukemia (ORPHA:520, frequent)
- PDCD1: Systemic lupus erythematosus (ORPHA:536, frequent)
- NOP10: pulmonary fibrosis and/or bone marrow failure syndrome, telomere-related, 9 (OMIM:620400, 1/5)
- RPL8: Diamond-Blackfan anemia (ORPHA:124, occasional)
- KIAA0319L: Systemic lupus erythematosus (ORPHA:536, frequent)
- EOGT: Adams-Oliver syndrome (ORPHA:974, occasional)
- DOCK6: Adams-Oliver syndrome (ORPHA:974, occasional)
- BRCA2 (BRCA2 DNA repair associated): Fanconi anemia (ORPHA:84, very frequent)
- VPS45: congenital neutropenia-myelofibrosis-nephromegaly syndrome (OMIM:615285, 5/7)
- RAD51: Fanconi anemia (ORPHA:84, very frequent)
- WAS: Wiskott-Aldrich syndrome (OMIM:301000, 1/1)
- VPS33A: mucopolysaccharidosis-plus syndrome (OMIM:617303, 8/13); Mucopolysaccharidosis-like syndrome with congenital heart defects and hematopoietic disorders (ORPHA:505248, frequent)
- NOTCH1: Adams-Oliver syndrome (ORPHA:974, occasional)
- TERT (telomerase reverse transcriptase): dyskeratosis congenita, autosomal dominant 1 (OMIM:127550, 7/12); dyskeratosis congenita, autosomal dominant 2 (OMIM:613989)
- JAZF1: Systemic lupus erythematosus (ORPHA:536, frequent)
- BLK: Systemic lupus erythematosus (ORPHA:536, frequent)
- SLC7A7: lysinuric protein intolerance (OMIM:222700); Lysinuric protein intolerance (ORPHA:470, frequent)
- BTNL2: Sarcoidosis (ORPHA:797, frequent)
- MMUT: methylmalonic aciduria due to methylmalonyl-CoA mutase deficiency (OMIM:251000)
- SLF2: Atelis syndrome 1 (OMIM:620184, 1/7)
- PRF1: familial hemophagocytic lymphohistiocytosis 2 (OMIM:603553)
- GALE: thrombocytopenia 13, syndromic (OMIM:620776, 3/10)
- FANCF: Fanconi anemia complementation group F (OMIM:603467, 1/1); Fanconi anemia (ORPHA:84, very frequent)
- ITK: lymphoproliferative syndrome 1 (OMIM:613011, 2/2)
- ITPR3: immunodeficiency 133 (OMIM:621254, 2/2)
- DLL4: Adams-Oliver syndrome (ORPHA:974, occasional)
- RPS26: Diamond-Blackfan anemia (ORPHA:124, occasional)
- FAAP100: Fanconi anemia complementation group X (OMIM:621258, 1/1); Fanconi anemia (ORPHA:84, very frequent)
- RPS27: Diamond-Blackfan anemia (ORPHA:124, occasional)
- IRF2BP2: Acute promyelocytic leukemia (ORPHA:520, frequent)
- BCOR: Acute promyelocytic leukemia (ORPHA:520, frequent)
- FANCI: Fanconi anemia (ORPHA:84, very frequent)
- PTPN22: Systemic lupus erythematosus (ORPHA:536, frequent)
- TNFSF4: Systemic lupus erythematosus (ORPHA:536, frequent)
- RPL9: Diamond-Blackfan anemia (ORPHA:124, occasional)
- TREX1: Systemic lupus erythematosus (ORPHA:536, frequent); systemic lupus erythematosus (OMIM:152700)
- PRKAR1A: Acute promyelocytic leukemia (ORPHA:520, frequent)
- NPM1: Acute promyelocytic leukemia (ORPHA:520, frequent)
- RPL27: Diamond-Blackfan anemia (ORPHA:124, occasional)
- SEC61A1: hyperuricemic nephropathy, familial juvenile type 4 (OMIM:617056, 2/5)
- NABP1: Acute promyelocytic leukemia (ORPHA:520, frequent)
- RPS24: Diamond-Blackfan anemia (ORPHA:124, occasional)
- VPS13B (vacuolar protein sorting 13 homolog B): Cohen syndrome (OMIM:216550)
- ISCU: hereditary myopathy with lactic acidosis due to ISCU deficiency (OMIM:255125, 1/1)
- SASH3: immunodeficiency 102 (OMIM:301082, 4/4)
- PIGA: Paroxysmal nocturnal hemoglobinuria (ORPHA:447, occasional)
- STAT3: Acute promyelocytic leukemia (ORPHA:520, frequent)
- RAD51C (RAD51 paralog C): Fanconi anemia (ORPHA:84, very frequent)
- IRF5 (interferon regulatory factor 5): Systemic lupus erythematosus (ORPHA:536, frequent)
- MMADHC: methylmalonic acidemia cblD type (OMIM:620953, 1/1)
- XRCC2: Fanconi anemia (ORPHA:84, very frequent)
- PXK: Systemic lupus erythematosus (ORPHA:536, frequent)
- PLD4: Systemic Lupus Erythematosus 18 (OMIM:621369, 2/2)
- AK2: reticular dysgenesis (OMIM:267500, 15/15); Reticular dysgenesis (ORPHA:33355, very frequent)
- EFL1: Shwachman-Diamond syndrome (ORPHA:811, occasional)
- IL10: Systemic lupus erythematosus (ORPHA:536, frequent)
- MAP2K1: Langerhans cell histiocytosis (ORPHA:389, occasional)
- HEATR3 (HEAT repeat containing 3): Diamond-Blackfan anemia (ORPHA:124, occasional)
- UBE2L3: Systemic lupus erythematosus (ORPHA:536, frequent)
- MYSM1: Congenital progressive bone marrow failure-B-cell immunodeficiency-skeletal dysplasia syndrome (ORPHA:508542, frequent); bone marrow failure syndrome 4 (OMIM:618116)
- FANCL: Fanconi anemia (ORPHA:84, very frequent)
- FANCD2: Fanconi anemia (ORPHA:84, very frequent)
- RPL15: Diamond-Blackfan anemia (ORPHA:124, occasional)
- LYST: Chediak-Higashi syndrome (OMIM:214500)
- RPL35A: Diamond-Blackfan anemia 5 (OMIM:612528); Diamond-Blackfan anemia (ORPHA:124, occasional)
- C4B (complement C4B (Chido/Rodgers blood group)): Systemic lupus erythematosus (ORPHA:536, frequent)
- ATP6AP1: immunodeficiency 47 (OMIM:300972, 6/11)

Genes in whose patients this phenotype was looked for and not seen (4):
- EPG5 : neurodevelopmental disorder with parkinsonism or other movement abnormalities (OMIM:621506, 0/8)
- GTF2H4 (general transcription factor IIH subunit 4): (OMIM:621435, 0/1)
- PPFIA3 (PPFI scaffold protein A3): PPFIA3-related neurodevelopmental disorder (OMIM:621122, 0/3)
- TRNT1 (tRNA nucleotidyl transferase 1): retinitis pigmentosa and erythrocytic microcytosis (OMIM:616959, 0/3)

Phenotype: Decreased total leukocyte count
An abnormal decreased number of leukocytes in the blood.
Identifier: HP:0001882
Synonyms: Decreased blood leukocyte number; Leukopenia; Low white blood cell count
Parent terms: is a Abnormal leukocyte count
